Organism: Danio rerio
Source: FishEnrichr library GO Biological Process GeneRIF Predicted zscore
Set type: genes predicted for the term from their co-expression with genes already linked to it

Genes (111):
dtl plrg1 uhrf1 id1 il6r cdc25b wdr18 dvl2 cdh1 slc16a3b kri1 sox3 stm fbl vgll4l nanog apela slc18a2 ccnd1 tnpo2a asb11 itga5 micall2a sox19b gdf3
sass6 etv4 elavl1a polm rarab extl3 hdac1 cdk9 prmt6 ccnb2 mych uba5 asz1 pou5f3 gspt1l esco2 bace2 nipblb ccne1 cenpw racgap1 arf5 vox tor1 mapk14a
mylipa panx1a pi4k2b pak4 snw1 ghrl tbx16 cxcr4a cyp11a1.1 ccnb1 atp2b1a ippk ctnna1 ctcf smyd5 med24 cdt1 caprin2 avd sall4 spns1 ror2 cnp ncapd2 foxh1
anln ssrp1a ddx39ab tp53 pcna ezh2 aurka ncaph tbp her7 snai1a exoc5 slc43a1a ttk irag2 lmo7b sox11b desi2 brd2a cnot8 eif4ebp3l vrtn ehd1b dkc1 snu13b
tdgf1 gdf9 fgfr1a smad5 hcfc1a ctsba pdx1 pip5k1aa septin9a axin1 sox19a

Gene list: endodermal cell fate specification (GO:0001714)
